Organism: Sus scrofa
Source: Gene Ontology annotations
Aspect: biological process
Evidence codes: IBA biological aspect of ancestor; IEA electronic annotation

Genes annotated directly (4):
- HPRT1 (hypoxanthine phosphoribosyltransferase 1): involved in, IBA
- ADA (adenosine deaminase): involved in, IEA
- APRT (adenine phosphoribosyltransferase): involved in, IEA
- ADK (adenosine kinase): involved in, IEA

GO term: GMP salvage
Any process which produces guanosine monophosphate from derivatives of it, without de novo synthesis.
Identifier: GO:0032263
Parent terms: is a GMP biosynthetic process; is a purine ribonucleotide salvage
